Organism: Mus musculus
Source: Mouse Genome Informatics, Mammalian Phenotype annotations of single-gene genotypes

Genes whose perturbation gives this phenotype (2):
- Xkr8 (XK related 8): Xkr8<tm1.2Osa>/Xkr8<tm1.2Osa> PMID:31712393
- Ehd1 (EH-domain containing 1): Ehd1<tm1.2Haba>/Ehd1<tm1.2Haba> PMID:20359371

Further genes annotated to more specific terms (8):
Rsph1 Osbp2 Arsa Mex3b Tsga8 Elmo1 Mertk Katnb1

Phenotype: abnormal Sertoli cell phagocytosis
altered ability of the Sertoli cells to endocytose and degrade the apoptotic spermatogenic cells and residual bodies (shed cytoplasts) during the maturation phase of spermiogenesis; normally, greater than 50 per cent of differentiating spermatogenic cells undergo apoptosis before maturing into spermatozoa, and these cells are selectively and rapidly eliminated through phagocytosis by Sertoli cells
Identifier: MP:0009851
Parent terms: is a abnormal spermiogenesis
Child terms with annotated genes: increased Sertoli cell phagocytosis (4); decreased Sertoli cell phagocytosis (4)
